Gene set: 14500366-table1
Species: Homo sapiens
Database: Harmonizome dataset GeneSigDB Published Gene Signatures
Study: PMID:14500366
Link: http://genesigdb.org/genesigdb/signaturedetail.jsp?signatureId=14500366-table1
Set type: PubMedID
Association: gene-PubMedID associations by PubMedID of publication reporting gene signature
Measurement: association by data aggregation

Genes (65):
- IGFBP7 (insulin like growth factor binding protein 7)
- TAGLN (transgelin)
- SDHB (succinate dehydrogenase complex iron sulfur subunit B)
- ZYX (zyxin)
- LPAR1 (lysophosphatidic acid receptor 1)
- VCL (vinculin)
- GNGT1 (G protein subunit gamma transducin 1)
- PSMB6 (proteasome 20S subunit beta 6)
- CA12 (carbonic anhydrase 12)
- LMO7 (LIM domain 7)
- PTGR1 (prostaglandin reductase 1)
- WBP2 (WW domain binding protein 2)
- NRG1 (neuregulin 1)
- TGFB2 (transforming growth factor beta 2)
- ETS2 (ETS proto-oncogene 2, transcription factor)
- ENPEP (glutamyl aminopeptidase)
- DBI (diazepam binding inhibitor, acyl-CoA binding protein)
- CTSL (cathepsin L)
- SPARC (secreted protein acidic and cysteine rich)
- TRAM1 (translocation associated membrane protein 1)
- INHBB (inhibin subunit beta B)
- NPAS2 (neuronal PAS domain protein 2)
- GCLC (glutamate-cysteine ligase catalytic subunit)
- NR0B1 (nuclear receptor subfamily 0 group B member 1)
- EIF1AY (eukaryotic translation initiation factor 1A Y-linked)
- MYH9 (myosin heavy chain 9)
- RARRES1 (retinoic acid receptor responder 1)
- HPCAL1 (hippocalcin like 1)
- PERP (p53 apoptosis effector related to PMP22)
- TPM1 (tropomyosin 1)
- BASP1 (brain abundant membrane attached signal protein 1)
- ITGB5 (integrin subunit beta 5)
- JAG1 (jagged canonical Notch ligand 1)
- SNRNP200 (small nuclear ribonucleoprotein U5 subunit 200)
- CCND3 (cyclin D3)
- ANPEP (alanyl aminopeptidase, membrane)
- SCD (stearoyl-CoA desaturase)
- PEA15 (proliferation and apoptosis adaptor protein 15)
- DAPK1 (death associated protein kinase 1)
- DUSP1 (dual specificity phosphatase 1)
- SPINT2 (serine peptidase inhibitor, Kunitz type 2)
- ME1 (malic enzyme 1)
- CSRP1 (cysteine and glycine rich protein 1)
- ADM (adrenomedullin)
- LMO4 (LIM domain only 4)
- SAT1 (spermidine/spermine N1-acetyltransferase 1)
- TXN (thioredoxin)
- TEK (TEK receptor tyrosine kinase)
- ABCG2 (ATP binding cassette subfamily G member 2 (JR blood group))
- S100P (S100 calcium binding protein P)
- CPLX2 (complexin 2)
- NPTX1 (neuronal pentraxin 1)
- CTSB (cathepsin B)
- THBD (thrombomodulin)
- NAMPT (nicotinamide phosphoribosyltransferase)
- BDNF (brain derived neurotrophic factor)
- FSTL3 (follistatin like 3)
- ATP5PD (ATP synthase peripheral stalk subunit d)
- TGFB1I1 (transforming growth factor beta 1 induced transcript 1)
- CD44 (CD44 molecule (IN blood group))
- VAMP8 (vesicle associated membrane protein 8)
- TGM2 (transglutaminase 2)
- AIP (AHR interacting HSP90 co-chaperone)
- TM4SF4 (transmembrane 4 L six family member 4)
- CDH2 (cadherin 2)
